# isolated anhidrosis with normal sweat glands

Organism: Rattus norvegicus
Source: Rat Genome Database disease ontology annotations
Evidence codes: ISO sequence orthology; ISS sequence or structural similarity

An anhidrosis that has material basis in homozygous mutation in the ITPR2 gene on chromosome 12p11.

Genes annotated directly (1):
- Itpr2 (inositol 1,4,5-trisphosphate receptor, type 2): ISO from OMIM; ISO from ClinVar PMID:25741868; ISS from MouseDO

Identifier: DOID:0060603
Synonyms: ANHD; Dann-Epstein-Sohar syndrome; ITPR2-RELATED CONDITION
Parent terms: is a anhidrosis
